# growth involved in heart morphogenesis

Organism: Canis lupus familiaris
Source: Gene Ontology annotations
Aspect: biological process
Evidence codes: IEA electronic annotation

Developmental growth that contributes to the shaping of the heart.

Genes annotated directly (2):
- NOTCH1 (notch receptor 1): involved in, IEA
- MESP1 (mesoderm posterior bHLH transcription factor 1): involved in, IEA

Further genes annotated to more specific terms (1):
S1PR1

Identifier: GO:0003241
Parent terms: is a developmental growth involved in morphogenesis; part of heart morphogenesis; part of heart growth
Child terms with annotated genes: cardiac muscle tissue growth involved in heart morphogenesis (1)
